# mitotic spindle pole body localization

Organism: Schizosaccharomyces pombe
Source: Gene Ontology annotations
Aspect: biological process
Evidence codes: IGI genetic interaction; IMP mutant phenotype

A process in which a mitotic spindle pole body is transported to, or maintained in, a specific cellular location.

Genes annotated directly (2):
- cut11 (spindle pole body docking protein Cut11): involved in, IMP PMID:9763447
- tts1 (tetra-spanning protein 1): involved in, IGI with cut11 PMID:20434336

Further genes annotated to more specific terms (4):
brr6, cut12, kms2, sad1

Identifier: GO:1990608
Synonyms: establishment and maintenance of spindle pole body localization
Parent terms: is a spindle pole body localization; is a mitotic cell cycle process
Child terms with annotated genes: mitotic spindle pole body insertion into the nuclear envelope (6)
